Organism: Drosophila melanogaster
Source: Gene Ontology annotations
Aspect: biological process
Evidence codes: IBA biological aspect of ancestor; IEA electronic annotation; ISS sequence or structural similarity; NAS non-traceable author statement

Genes annotated directly (8):
- Pdhb (Pyruvate dehydrogenase E1 beta subunit): involved in, NAS PMID:38741935; IEA; ISS; IBA
- muc (midline uncoordinated): involved in, NAS PMID:38741935; IEA; ISS; IBA
- Pdk (Pyruvate dehydrogenase kinase): involved in, NAS PMID:38741935
- CG3626 (uncharacterized protein): involved in, NAS PMID:38741935
- Pdha (Pyruvate dehydrogenase E1 alpha subunit): involved in, NAS PMID:38741935; IEA; ISS; IBA
- Pdp (Pyruvate dehydrogenase phosphatase): involved in, NAS PMID:38741935
- CG7024 (uncharacterized protein): involved in, NAS PMID:38741935; IEA; IBA
- Dld: involved in, NAS PMID:38741935; ISS

Complexes and other annotated entities (2):
- Mitochondrial pyruvate dehydrogenase complex, Pdha1 variant: involved in, NAS PMID:38741935
- Mitochondrial pyruvate dehydrogenase complex, Pdha2 variant: involved in, NAS PMID:38741935

GO term: pyruvate decarboxylation to acetyl-CoA
The chemical reactions and pathways resulting in the formation of acetyl-CoA from pyruvate.  In most organisms, this pathway links glycolysis to the TCA cycle, by a series of three reactions carried out by a multisubunit complex called the 'pyruvate dehydrogenase complex', even though pyruvate dehydrogenase activity describes only one of those reactions. The combination of the three reactions can be summarized as: pyruvate + coenzyme A + NAD+ -> acetyl-CoA + CO2 + NADH.
Identifier: GO:0006086
Synonyms: acetyl-CoA anabolism from pyruvate; acetyl-CoA biosynthetic process from pyruvate; acetyl-CoA formation from pyruvate; acetyl-CoA synthesis from pyruvate; oxidative decarboxylation of pyruvate; pyruvate dehydrogenase pathway
Parent terms: is a acetyl-CoA biosynthetic process; is a pyruvate metabolic process; part of aerobic respiration
